FEN1
Homo sapiens, Harmonizome dataset Pathway Commons Protein-Protein Interactions

flap structure-specific endonuclease 1. The protein encoded by this gene removes 5' overhanging flaps in DNA repair and processes the 5' ends of Okazaki fragments in lagging strand DNA synthesis. Direct physical interaction between this protein and AP endonuclease 1 during long-patch base excision repair provides coordinated loading of the proteins onto the substrate, thus passing the substrate from one enzyme to another. The protein is a member of the XPG/RAD2 endonuclease family and is one of ten proteins essential for cell-free DNA replication. DNA secondary structure can inhibit flap processing at certain trinucleotide repeats in a length-dependent manner by concealing the 5' end of the flap that is necessary for both binding and cleavage by the protein encoded by this gene. Therefore, secondary structure can deter the protective function of this protein, leading to site-specific trinucleotide expansions. [provided by RefSeq, Jul 2008] (NCBI Entrez Gene Database, 2237)

Link: http://www.ncbi.nlm.nih.gov/gene/2237
Set type: interacting protein
Association: protein-protein associations from low-throughput or high-throughput protein-protein interaction data
Measurement: association by data aggregation

Genes (1316):
A1CF, AARS1, ABCF1, ABCF3, ABO, ABT1, ACACA, ACIN1, ACLY, ACOT13, ACOT9, ACTB, ACTBL2, ACTG1, ACTL6A, ACTN1, ACTN4, ACTR1A, ACTR2, ACTR3, ADD1, ADD3, ADNP, AFDN, AFG2A,
AFG2B, AHNAK, AICDA, AIMP1, AIMP2, AKAP8, AKR1C1, ALDH1B1, ALDOA, ALYREF, ANAPC1, ANAPC2, ANAPC7, ANLN, ANP32B, ANXA1, ANXA11, ANXA2, ANXA6, ANXA7, AP1B1, AP2A1, AP2A2, AP2B1, AP2M1,
AP3B1, AP3D1, AP3S1, APBB1IP, APEX1, API5, APOBEC3C, APP, AQR, ARAP1, ARCN1, ARF1, ARF4, ARF5, ARF6, ARFGEF2, ARFIP1, ARGLU1, ARHGDIA, ARHGEF1, ARHGEF2, ARHGEF7, ARID1A, ARL2, ARPC3,
ARPC4, ARRB1, ASF1A, ASPH, ATIC, ATM, ATP5F1A, ATP5F1B, ATP5F1C, ATP6V1B2, ATR, ATRX, AUH, AURKA, AURKB, BABAM1, BAG2, BAG6, BAZ1A, BCAS2, BCL7C, BCLAF1, BID, BLM, BMP2K,
BRD2, BRD4, BRD7, BRD8, BRIX1, BROX, BTAF1, BUB1, BUB1B, BUB3, BUD23, BYSL, BZW1, BZW2, C19orf53, C1QBP, CACYBP, CAND1, CAP1, CAPG, CAPRIN1, CAPZA1, CAPZB, CARD10, CBX3,
CCAR1, CCDC124, CCNA2, CCNB1, CCNT1, CCT2, CCT3, CCT4, CCT5, CCT6A, CCT7, CCT8, CD44, CD46, CD81, CD9, CDC16, CDC20, CDC23, CDC27, CDC42, CDC42BPB, CDC5L, CDC73, CDK1,
CDK12, CDK2, CDK3, CDK9, CDKN2AIP, CELF2, CFL1, CHCHD1, CHD1L, CHD3, CHD4, CHD7, CHD8, CHEK1, CHERP, CHMP4B, CIRBP, CKAP5, CLASP1, CLDN3, CLIC2, CLIC5, CLINT1, CLNS1A, CLP1,
CLPB, CLTB, CLTC, CNN2, CNOT1, CNOT10, CNOT12, CNOT3, CNP, COBLL1, COMT, COPA, COPB1, COPB2, COPE, COPG1, COPG2, COPS3, COPS5, COPS6, COPZ1, CORO1B, CORO1C, CPNE1, CPNE3,
CPSF1, CPSF2, CPSF3, CPSF4, CPSF6, CPSF7, CSDE1, CSE1L, CSK, CSNK2A1, CSNK2B, CSTF3, CTNNA1, CTNND1, CTTN, CUL1, CWC15, CWF19L1, DAB2, DARS1, DAZAP1, DBR1, DCTN1, DCTN2, DDB1,
DDX1, DDX11, DDX17, DDX18, DDX19A, DDX19B, DDX21, DDX23, DDX39A, DDX39B, DDX3X, DDX3Y, DDX41, DDX42, DDX46, DDX47, DDX5, DDX54, DDX55, DDX6, DECR1, DEPDC7, DHRS2, DHX15, DHX16,
DHX30, DHX38, DHX8, DHX9, DIAPH1, DIAPH3, DIDO1, DIMT1, DIS3, DKC1, DLD, DMAP1, DNAJA1, DNAJB1, DNAJC13, DNAJC9, DNM1L, DNM2, DOCK1, DOCK2, DOCK5, DOCK8, DPF2, DPY30, DRG1,
DSP, DTYMK, DUS3L, DYNC1H1, DYNC1LI1, DYNC1LI2, E2F1, EBNA1BP2, ECPAS, ECT2, EDC4, EEF1A1, EEF1B2, EEF1G, EEF2, EEFSEC, EFTUD2, EHD1, EHD4, EHHADH, EHMT1, EIF2B4, EIF2D, EIF2S1, EIF2S2,
EIF2S3, EIF3A, EIF3B, EIF3C, EIF3D, EIF3E, EIF3F, EIF3G, EIF3H, EIF3I, EIF3K, EIF3L, EIF4A1, EIF4A2, EIF4A3, EIF4B, EIF4E, EIF4G1, EIF4G2, EIF4H, EIF5, EIF5B, ELAC2, ELAVL1, ELF2,
ELP1, EME1, EME2, EMG1, EML4, ENAH, ENDOG, ENO1, EP300, EPB41, EPB41L2, EPB41L3, EPN1, EPPK1, EPRS1, EPS15, EPS8L2, ERAL1, ERCC1, ERCC6L, ERI1, ERLIN2, ESF1, ESYT1, ESYT2,
ETF1, ETV6, EWSR1, EXOC1, EXOC2, EXOC3, EXOC4, EXOC5, EXOC7, EXOSC10, EXOSC4, EXOSC6, EZR, FAF1, FANCD2, FANCI, FARP1, FARSB, FASN, FASTKD2, FAU, FBL, FDFT1, FERMT1, FERMT3,
FHOD1, FIP1L1, FLNA, FLNB, FLNC, FLOT1, FLOT2, FN1, FSCN1, FUBP1, FUS, FXR1, FYTTD1, G3BP1, G3BP2, G6PD, GALE, GAPDH, GAR1, GART, GATAD2A, GATAD2B, GCN1, GDI2, GEMIN4,
GEMIN5, GEMIN6, GET4, GLRX3, GLUD1, GMPS, GNA14, GNAI3, GNAS, GNB3, GOLGB1, GPKOW, GPS2, GSDME, GSK3B, GSPT1, GSTK1, GSTO1, GTF2B, GTF2E2, GTF2I, GTF3C1, GTF3C2, GTF3C3, GTF3C4,
GTF3C5, GTPBP1, GTPBP10, GTPBP4, GUF1, GULP1, H1-0, H1-2, H1-4, H1-5, H2AC1, H2AZ2, H2BC11, H2BC12L, H3-3A, H4C6, HADHA, HARS1, HAUS7, HBS1L, HDAC1, HDAC2, HDLBP, HELLS, HEXIM1,
HEXIM2, HIC2, HIP1R, HIRA, HKDC1, HLA-A, HLA-B, HLTF, HMGA1, HMGB1, HMGB2, HMGB3, HNF4A, HNRNPA0, HNRNPA1, HNRNPA2B1, HNRNPA3, HNRNPAB, HNRNPC, HNRNPD, HNRNPDL, HNRNPF, HNRNPH1, HNRNPH2, HNRNPH3,
HNRNPK, HNRNPL, HNRNPLL, HNRNPM, HNRNPR, HNRNPU, HS2ST1, HSDL2, HSP90AA1, HSP90AB1, HSP90B1, HSPA12A, HSPA1B, HSPA5, HSPA6, HSPA8, HSPA9, HSPB1, HSPD1, HSPG2, HTATSF1, HUS1, HUWE1, IARS1, IDI1,
IFIT5, IGF2BP1, IGF2BP2, IGF2BP3, IGF2R, IK, ILF2, ILF3, ILK, IMP3, IMPDH2, INTS1, INTS12, INTS13, INTS3, INTS6, INTS8, IPO4, IPO5, IPO7, IPO9, IQGAP1, IQGAP2, ITGA2, ITGA3,
ITGA4, ITGA5, ITGA6, ITGAV, ITGB1, ITGB4, ITPK1, KANK2, KANSL1, KARS1, KDM1A, KHDRBS1, KHSRP, KIDINS220, KIF11, KIF21A, KIF27, KIF2C, KIF4A, KIF5B, KIFBP, KMT2D, KNL1, KPNA1, KPNA2,
KPNB1, KRT1, KRT10, KRT18, KRT2, KRT31, KRT5, KTI12, LAD1, LARP1, LAS1L, LASP1, LCP1, LDHA, LDHB, LDLRAP1, LENG9, LGALS1, LIG3, LIMS1, LMNA, LMO7, LPP, LRBA, LRPPRC,
LRRC1, LRRC40, LRRC47, LRRC57, LRRC59, LRRFIP1, LRWD1, LSM1, LSM12, LSM14A, LSM14B, LSM2, LSM3, LSM6, LSM7, LUC7L, LUC7L2, LUC7L3, LYZ, MACF1, MAD1L1, MAGED2, MAGEE2, MAP2K2, MAP2K3,
MAP2K4, MAP2K7, MAP4, MAP7, MAPRE1, MARCKS, MARCKSL1, MARK2, MARS1, MATR3, MBD3, MCM2, MCM3, MCM5, MCM6, MDH2, MDN1, ME2, MED12, MED12L, MED16, MED4, MELK, METTL13, MICU1,
MLH1, MLKL, MOGS, MORF4L1, MORF4L2, MPHOSPH10, MPP1, MPP2, MRE11, MRPL13, MRPS12, MRPS23, MRPS28, MRPS34, MRPS6, MRTO4, MSH2, MSH6, MSN, MTA2, MTA3, MTREX, MUS81, MVP, MX1,
MYBBP1A, MYH10, MYH14, MYH9, MYL12A, MYL12B, MYL4, MYL6, MYL6B, MYO15B, MYO1D, NAA15, NAA38, NACA, NACC1, NAPA, NAPG, NARS1, NAT10, NBN, NCAPD2, NCAPG, NCAPH, NCBP1, NCOR1,
NCOR2, NDC80, NDUFA2, NDUFA5, NDUFA9, NDUFS3, NDUFV2, NECAP2, NELFA, NELFB, NELFCD, NF1, NFATC2IP, NFIC, NFKB2, NHP2, NIBAN2, NIPBL, NME1, NME2, NMT1, NOA1, NOB1, NOC4L, NOLC1,
NONO, NOP58, NOP9, NPLOC4, NPM1, NR2C2, NR2F2, NR2F6, NRG1, NSF, NSUN2, NSUN5, NUCLEOLIN, NUDC, NUDT21, NUF2, NUP107, NUP153, NUP155, NUP205, NUP210, NUP37, NUP93, NXF1, OLA1,
ORC2, ORC3, OXSR1, P4HB, PA2G4, PABPC1, PABPN1, PAFAH1B2, PAICS, PAK1, PAK4, PARP1, PARP4, PARVA, PARVB, PAXIP1, PBRM1, PBXIP1, PCBP1, PCBP2, PCF11, PCNA, PCNT, PDAP1, PDCD10,
PDCD5, PDCD6IP, PDF, PDHB, PDIA6, PDLIM5, PDLIM7, PECR, PEG10, PEG3, PELO, PELP1, PES1, PFDN1, PFKL, PFKM, PFKP, PGAM5, PGD, PGK1, PHB1, PHGDH, PI4KA, PICALM, PIK3R4,
PIP4K2A, PKM, PKN2, PKP3, PLEC, PLK1, PLOD1, PLRG1, PLXNB2, PNN, POGZ, POLA1, POLA2, POLD1, POLD2, POLD3, POLD4, POLE, POLR1C, POLR2A, POLR2B, POLR2C, POLR2E, POLR2H, POLR3A,
POLR3C, POLR3D, POLR3E, POLRMT, POP1, POP5, PPFIA1, PPIA, PPID, PPM1D, PPP1CA, PPP1R10, PPP2CA, PPP2R1A, PPP2R1B, PPP2R5D, PRCC, PRDX3, PRDX6, PRIM1, PRIM2, PRKAG1, PRKCB, PRKDC, PRMT1,
PRMT5, PRP4K, PRPF19, PRPF3, PRPF31, PRPF4, PRPF40A, PRPF6, PRPF8, PRPS2, PRRC1, PRRC2A, PSMA2, PSMA5, PSMA6, PSMB1, PSMB2, PSMB3, PSMB5, PSMC1, PSMC2, PSMC3, PSMC4, PSMC5, PSMC6,
PSMD1, PSMD11, PSMD12, PSMD13, PSMD2, PSMD3, PSMG1, PSMG2, PSPC1, PSTPIP2, PTBP1, PTBP2, PTBP3, PTGES3, PTGFRN, PUF60, PUM1, PUM2, PURA, PUS1, PUS7, PWP1, QARS, QKI, RAB10,
RAB11A, RAB11B, RAB1A, RAB21, RAB35, RAB5B, RAB5C, RAB7A, RAB8A, RABL6, RAC1, RAC2, RACGAP1, RACK1, RAD1, RAD18, RAD21, RAD50, RAD9A, RAE1, RALB, RALY, RANBP2, RANGAP1, RAP1A,
RAP1B, RAP2B, RARS1, RAVER1, RBBP4, RBBP5, RBBP7, RBM10, RBM12, RBM14, RBM15, RBM17, RBM19, RBM27, RBM3, RBM39, RBM4, RBM42, RBM45, RBM7, RBMX, RCC1, RCC2, RCOR1, RDX,
RECQL, RFC1, RFC2, RFC3, RFC4, RFC5, RFX1, RFX5, RHOC, RHOG, RIF1, RING1, RIOK1, RNF130, RNF17, RNF2, RNF32-DT, RNH1, RNMT, ROCK2, RPA1, RPA2, RPL10A, RPL12, RPL13,
RPL13A, RPL14, RPL15, RPL17, RPL19, RPL21, RPL22, RPL23, RPL23A, RPL24, RPL26, RPL26L1, RPL27A, RPL28, RPL29, RPL3, RPL31, RPL35, RPL36, RPL36A, RPL38, RPL4, RPL5, RPL6, RPL7,
RPL7A, RPL8, RPLP0, RPLP2, RPN1, RPP30, RPRD1B, RPS10, RPS11, RPS12, RPS13, RPS14, RPS15, RPS15A, RPS16, RPS17, RPS18, RPS19, RPS2, RPS23, RPS24, RPS25, RPS26, RPS27, RPS28,
RPS29, RPS3, RPS3A, RPS4X, RPS4Y1, RPS4Y2, RPS6, RPS6KA4, RPS6KB2, RPS7, RPS8, RPS9, RRP12, RSL1D1, RSU1, RTCB, RTRAF, RUVBL1, RUVBL2, RXRB, SAMHD1, SAR1A, SARNP, SART1, SCAF4,
SCAF8, SCRIB, SCYL2, SDAD1, SEC22B, SEC23A, SEC23B, SEC24C, SEC31B, SEC61B, SEH1L, SEM1, SENP3, SEPTIN11, SEPTIN2, SEPTIN7, SEPTIN9, SERBP1, SET, SETX, SF1, SF3A1, SF3A2, SF3A3, SF3B1,
SF3B2, SF3B3, SF3B4, SF3B5, SFI1, SFPQ, SGPL1, SHC1, SHOC2, SHROOM3, SIN3A, SIPA1, SLC25A1, SLC3A2, SLIRP, SLK, SMAP2, SMARCA2, SMARCA5, SMARCAD1, SMARCB1, SMARCC1, SMARCC2, SMARCD1, SMARCE1,
SMC1A, SMC2, SMC3, SMC4, SMCHD1, SMN2, SMU1, SNAP23, SNAPC4, SND1, SNRNP200, SNRNP40, SNRNP70, SNRPA, SNRPA1, SNRPB, SNRPB2, SNRPC, SNRPD1, SNRPD2, SNRPD3, SNRPE, SNU13, SNUPN, SNW1,
SNX12, SNX2, SPATS2L, SPEN, SPTAN1, SPTBN1, SQSTM1, SREK1, SRI, SRP14, SRP19, SRP54, SRP68, SRP72, SRP9, SRPRA, SRRM1, SRRM2, SRRT, SRSF1, SRSF11, SRSF2, SRSF3, SRSF4, SRSF5,
SRSF6, SRSF7, SRSF9, SSB, SSBP1, SSRP1, SSUH2, ST13, STAB1, STAG1, STAG2, STAT3, STIP1, STK24, STOM, STON2, STRAP, STX3, STX4, STXBP3, SUB1, SUGT1, SUMO1, SUMO2, SUMO3,
SUPT16H, SUPT5H, SUPV3L1, SYMPK, SYNCRIP, TAF1, TAF12, TAF15, TAF5L, TAF9, TANC2, TAOK1, TARDBP, TARS1, TBL1XR1, TBL2, TCP1, TERF1, TFAM, TFB2M, TFPI, TFRC, TGM2, THAP1, THOC1,
THOC2, THRAP3, TIA1, TIAL1, TJP1, TJP2, TK1, TKT, TLN1, TLN2, TMEM214, TMOD3, TMPO, TNFAIP2, TNPO1, TNPO3, TOP1, TOX4, TPD52, TPM3, TPR, TPX2, TRA2B, TRAP1, TRAPPC3,
TRIM21, TRIM25, TRIM28, TRIP12, TRIP13, TRMT112, TRMT1L, TRMT2A, TRMT6, TRMT61A, TRRAP, TRUB1, TSG101, TSLIG2, TSLIG3A, TSLIG3B, TSN, TSR1, TTC9C, TTK, TTLL12, TUBA1C, TUBA3E, TUBA4A, TUBB,
TUBB1, TUBB3, TUBB4B, TUBB6, TUBG1, TUBGCP2, TUBGCP3, TUBGCP4, TUFM, TWF1, U2AF1, U2AF2, U2SURP, UBA5, UBAP2L, UBC, UBE2L3, UBE2M, UBE2N, UBE2Q1, UBE2S, UBL4A, UBN1, UCHL5, UMPS,
UNC45A, UPF1, UPF2, USO1, USP10, USP15, USP24, USP39, USP48, USP7, VAPA, VARS2, VASP, VCL, VIM, VPS26A, VPS28, VPS33A, VPS33B, VPS35, VPS36, VPS4B, VPS51, VRK1, VSNL1,
WAPL, WASHC2C, WASHC3, WASHC4, WDR18, WDR33, WDR5, WIZ, WRN, WRNIP1, XPO1, XPO5, XPO6, XRCC5, XRCC6, XRN2, YBX1, YBX3, YEATS4, YES1, YLPM1, YTHDC2, YTHDF2, YWHAB, YWHAE,
YWHAG, YWHAH, YWHAQ, YWHAZ, YY1, ZBTB7C, ZC3H15, ZC3H4, ZC3HAV1, ZC3HC1, ZNF326, ZNF638, ZNF787, ZRANB2, ZW10, ZYX
